Organism: Homo sapiens
Source: Harmonizome dataset Pathway Commons Protein-Protein Interactions
Set type: interacting protein
Association: protein-protein associations from low-throughput or high-throughput protein-protein interaction data
Measurement: association by data aggregation

Genes (5):
- DCP2 (decapping mRNA 2)
- CIAO2B (cytosolic iron-sulfur assembly component 2B)
- TLCD3A (TLC domain containing 3A)
- MAX (MYC associated transcriptional regulator X)
- PTP4A3 (protein tyrosine phosphatase 4A3)

Gene list: GGT7
gamma-glutamyltransferase 7. This gene is a member of a gene family that encodes enzymes involved in both the metabolism of glutathione and in the transpeptidation of amino acids. Changes in the activity of gamma-glutamyltransferase may signal preneoplastic or toxic conditions in the liver or kidney. The protein encoded by this gene consists of a heavy and a light chain, and it can interact with CT120, a plasma membrane-associated protein that is possibly involved in lung carcinogenesis. [provided by RefSeq, Jul 2008] (NCBI Entrez Gene Database, 2686)
Link: http://www.ncbi.nlm.nih.gov/gene/2686
